# apoptotic mitochondrial changes

Organism: Mus musculus
Source: Gene Ontology annotations
Aspect: biological process
Evidence codes: IBA biological aspect of ancestor; IDA direct assay; IEA electronic annotation; IGI genetic interaction; IMP mutant phenotype; ISO sequence orthology; TAS traceable author statement

The morphological and physiological alterations undergone by mitochondria during apoptosis.

Genes annotated directly (27):
- Aifm1 (apoptosis-inducing factor, mitochondrion-associated 1): acts upstream of or within, TAS PMID:10913597
- Aifm2 (apoptosis-inducing factor, mitochondrion-associated 2): acts upstream of or within, ISO | involved in, IBA
- Akt1 (Akt serine/threonine kinase 1): acts upstream of or within, IDA PMID:12869584
- Atp2a1 (ATPase, Ca++ transporting, cardiac muscle, fast twitch 1): involved in, IEA; ISO
- Bax (BCL2-associated X protein): acts upstream of or within, IDA PMID:12925707 | involved in, IEA; ISO
- Bcl2 (B cell leukemia/lymphoma 2): acts upstream of or within, IDA PMID:14707049 | involved in, IEA
- Bcl2l1 (BCL2-like 1): involved in, IEA
- Bid (BH3 interacting domain death agonist): involved in, IBA
- Bik (BCL2-interacting killer): acts upstream of or within, IDA PMID:9525867
- Cd24a (CD24a antigen): acts upstream of or within, IDA (occurs in T cell) PMID:14707049
- Dap3 (death associated protein 3): acts upstream of or within, IDA PMID:11017876
- Fmc1 (formation of mitochondrial complex V assembly factor 1): acts upstream of or within, IDA PMID:29371327; IMP PMID:29371327; IDA PMID:38693257; IMP PMID:38693257
- Gclm (glutamate-cysteine ligase, modifier subunit): acts upstream of or within, IGI with Gclc PMID:15288121
- Hk2 (hexokinase 2): acts upstream of or within, IGI with Slc25a4 (occurs in fibroblast) PMID:18350175; IGI with Ppif (occurs in fibroblast) PMID:18350175; ISO
- Hspd1 (heat shock protein 1 (chaperonin)): involved in, IBA; IEA
- Jtb (jumping translocation breakpoint): acts upstream of or within, IDA PMID:17369841
- Map3k1 (mitogen-activated protein kinase kinase kinase 1): acts upstream of or within, IMP (occurs in fibroblast; occurs in embryo) PMID:15882989
- Mcl1 (myeloid cell leukemia sequence 1): involved in, IEA | acts upstream of or within, IDA PMID:19919825
- Mdrl (mitochondrial dynamic related lncRNA): acts upstream of or within, IMP PMID:25057983
- Mir361 (microRNA 361): acts upstream of or within, IMP PMID:25057983
- Pim2 (Pim2, proto-oncogene, serine/threonine kinase): acts upstream of or within, IDA PMID:12869584
- Pnp (purine-nucleoside phosphorylase): acts upstream of or within, IMP PMID:10859343
- Ppif (peptidylprolyl isomerase F (cyclophilin F)): acts upstream of or within, IGI with Hk2 (occurs in fibroblast) PMID:18350175; IGI with Slc25a4 (occurs in fibroblast) PMID:18350175
- Ppp2cb (protein phosphatase 2 (formerly 2A), catalytic subunit, beta isoform): acts upstream of or within, IMP PMID:16717086
- Rnf7 (ring finger protein 7): acts upstream of or within, IDA PMID:10082581
- Slc25a4 (solute carrier family 25 (mitochondrial carrier, adenine nucleotide translocator), member 4): acts upstream of or within, IGI with Hk2 (occurs in fibroblast) PMID:18350175; IGI with Ppif (occurs in fibroblast) PMID:18350175
- Sod2 (superoxide dismutase 2, mitochondrial): acts upstream of or within, IMP PMID:11226230

Further genes annotated to more specific terms (48):
Acaa2 Atf2 Atg3 Atp7a Bad Bak1 Bbc3 Bcl2a1a Bcl2a1d Bcl2l10 Bcl2l11 Bcl2l2 Bloc1s2 Bnip3 Bnip3l Bok Camk2a Casp2 Ccar2 Cck Dnm1l Erbb4 Eya2 Fis1 Fzd9
Ggct Jun Mapk9 Mtch2 Naif1 Nol3 Nptx1 Pmaip1 Ppm1k Ppp2r2b Prkn Ptpmt1 Rhot1 Rhot2 Sfn Smad3 Stpg1 Them4 Timm50 Trp53 Trp73 Vdac2 Vps35

Identifier: GO:0008637
Parent terms: is a mitochondrion organization; part of apoptotic process
Child terms with annotated genes: release of cytochrome c from mitochondria (27); release of matrix enzymes from mitochondria (1); mitochondrial fragmentation involved in apoptotic process (13); regulation of mitochondrial membrane permeability involved in apoptotic process (20)
